Compounds and their targets, DGIdb
Organism: Homo sapiens
Each line gives the genes, then the name.

BCL2 (NCI) -> MUC-1 ANTIGEN
BCL2 (NCI) -> AMINOLEVULINIC ACID
BCL2 (NCI) -> MICELLAR PACLITAXEL
BCL2 (NCI); CSF2 (NCI) -> MULTIDRUG RESISTANCE MODULATOR
BCL2 (NCI); THY1 (NCI); PTPN6 (NCI) -> LYSOZYME
BCL2 (TTD) -> Pc4 (topical formulation
BCL2 (TTD) -> BCL-2 INHIBITOR BCL201
BCL2 (TTD); BCL2L1 (TTD); ADAMTSL4-AS1 (TTD) -> PMID27744724-Compound-21
BCL2 (TTD); BCL2L1 (TTD); ADAMTSL4-AS1 (TTD) -> Indole-based analog 3
BCL2 (TTD); BCL2L1 (TTD); ADAMTSL4-AS1 (TTD) -> Indole-based analog 2
BCL2 (TTD); BCL2L1 (TTD); ADAMTSL4-AS1 (TTD) -> PMID27744724-Compound-10
BCL2 (TTD); ERBB2 (TTD) -> Taxol/Paraplatin/Herceptin
BCL2 (TTD); TUBB (TTD) -> Oral paclitaxel
BCL2 (TTD); TUBB (TTD) -> Liposomal encapsulated paclitaxel (LEP)
BCL2 (TTD); TUBB1 (TTD) -> Irofulven/Taxotere
BCL2 (TdgClinicalTrial) -> SPC-2996
BCL2 (TdgClinicalTrial); BCL2L1 (TdgClinicalTrial); BCL2L2-PABPN1 (TdgClinicalTrial) -> NAVITOCLAX, ABT-263
BCL2 (TdgClinicalTrial); TUBB1 (TdgClinicalTrial) -> PEG-DOCETAXEL
BCL2 (inhibitor; TALC, TTD, TdgClinicalTrial) -> OBLIMERSEN
BCL2A1 (TTD) -> Apogossypolone
BCL2A1 (TTD) -> US8937193-compound-6b
BCL2A1 (TTD) -> US8937193-compound-7
BCL2L1 (DTC) -> APOGOSSYPOL
BCL2L1 (DTC); JUN (DTC) -> SANGIVAMYCIN
BCL2L1 (TTD); ADAMTSL4-AS1 (TTD) -> PMID27744724-Compound-26
BCL2L1 (TTD); ADAMTSL4-AS1 (TTD) -> PMID27744724-Compound-27
BCL2L1 (TTD); BCL2 (TTD) -> PELCITOCLAX
BCL2L1 (inhibitor; GuideToPharmacology); BCL2 (inhibitor; GuideToPharmacology) -> AZD4320
BCL3 (inhibitor; GuideToPharmacology) -> BCL3 INHIBITOR JS6
BCL6 (GuideToPharmacology) -> BI-3802
BCL6 (inhibitor; GuideToPharmacology) -> BCL6 PROTAC 15
BCL6 (inhibitor; GuideToPharmacology) -> FX1
BCL6 (inhibitor; GuideToPharmacology) -> JNJ-65234637
BCL6 (inhibitor; GuideToPharmacology) -> COMPOUND 8C [PMID: 28760529]
BCR (DTC); ABL1 (DTC); MAPT (DTC) -> BCR-ABL INHIBITOR GNF-2
BCR (FDA, PharmGKB); ABL1 (FDA, PharmGKB) -> OMACETAXINE
BCR (inhibitor; ChEMBL); ABL1 (inhibitor; ChEMBL) -> NILOTINIB HYDROCHLORIDE MONOHYDRATE
BDKRB1 (TTD) -> SSR-240612
BDKRB1 (TTD) -> BI 113823
BDKRB1 (agonist; GuideToPharmacology) -> [DES-ARG10]KALLIDIN
